NFXL1 (nuclear transcription factor, X-box binding like 1)
Homo sapiens, ChEA3 tissue library, colon

Content: genes co-expressed with the factor in samples of this tissue

Co-expressed genes (300):
KIF20B, SMARCAD1, WDR36, DNA2, NOC3L, ZNF286A, AHCTF1, NAA25, WDHD1, KNL1, FASTKD2, CENPE, FANCM, ABCE1, TEX10, PDS5A, NAA15, NEK4, UTP20, CEP192, ASPM, ZZZ3, ZMYM1, TNPO3, KIF11,
ZBTB35, TMPO, NUP205, RIF1, KIF14, RBM12, TOPBP1, BRIP1, ZBTB41, ANAPC1, KIF24, TRIM33, CENPF, CHEK1, RFC1, ZNF146, INO80, DDX21, DIS3, UBA6, PAXIP1, ZNF770, ABCA11P, TPR, CFAP97,
TNPO1, RRN3, POLA1, LMBR1, STAG1, DHX9, PSPC1, TRIM37, IARS1, NUP160, TYW1, XPO1, CCSAP, WDR75, BCLAF1, INTS2, PHKA1, ECT2, KRR1, BAZ1B, CKAP5, MATR3, HACD3, NMD3, BDP1,
CAND1, TXNRD3, XPO5, TGS1, NUP133, PPAT, AASDH, THNSL1, PPP4R2, G2E3, LRPPRC, CSTF3, RNGTT, CPAP, NCAPD3, EIF4B, DCLRE1A, DCTN4, SOCS7, SLF2, INTS7, FANCB, ACTR8, DNM1L, CDCA2,
GMPS, DLGAP5, MIS18BP1, ZNF670, ARPP19, HBS1L, U2SURP, CLPX, EXO1, RAD18, RANBP2, GATC, ERCC6L, HELLS, TASOR2, SUPT16H, WDR3, MTREX, WDR43, ALKBH8, ATAD5, FAM169A, NUP50, NCAPG2, ZFAND1,
RP11-723O4.6, MLH3, MAK16, FANCD2, EFCAB7, CPSF6, USP1, TBC1D30, EDRF1, MPHOSPH9, TAF4B, CSPP1, CBFB, MDN1, GPR180, ERCC6L2, SRSF1, RBAK, HNRNPR, IPO7, CAPRIN1, PLEKHA8, DBF4, SMC3, ASCC3,
PLK4, EIF2AK4, SBNO1, SF3B3, ZNF367, PPIL4, ATR, GTF2H3, LRRC58, POLR2B, TMEM64, TRIT1, ZNF280C, KIF15, PTCD3, STIL, DEPDC1, BLM, ZBED6, SLTM, PUS7, NEIL3, EIF3A, YEATS2, NKIRAS1,
PALS2, CCDC138, TTF2, TTC27, KIF18A, MSH2, KLHL11, ZNF644, MAP3K7, ESF1, NAA35, SELENOI, RLIM, RYK, UBE3C, CENPI, NUP58, SASS6, RBBP8, HEATR1, PCGF6, SUZ12, ZNG1B, RAD50, HECTD1,
NSD1, DDX10, RPL4, MAN1A2, CDC40, RACGAP1, XRN2, NUP153, HSF2, HAUS6, TRUB1, RBM27, KIF21A, DEPDC1B, EXOC5, AP3M2, GNPDA2, SMARCC1, BRCA2, GTF3C3, MINAR1, SET, ICE1, VRK1, POLR1B,
RBBP4, ZNF584, TMX2P1, TTK, RRP1B, UBR1, NCAPG, STOX1, HLCS, ZNF680, FZD6, DDX31, AQR, CUL4A, EZH2, RPS6KB1, NEMP1, NUP35, CDC25A, MKLN1, SMU1, ZNF184, CKAP2, POLR3B, GEMIN5,
FAT1, CCT6A, XPOT, PSMC6, PMS2, ZNF443, MCTS2, PARPBP, EIF3E, MATCAP2, PAPOLA, DIMT1, KDM1A, MBLAC2, CEP295, EIF1AX, NCBP1, SNRNP48, MOB1B, UBE3A, ATAD1, MED13, TCF20, NUP107, ELP1,
PRP4K, NUP98, GAS2L3, POLH, TRIM23, SYCP2L, TXLNG, SUPV3L1, SMC4, VWA8, PHF14, NEDD1, SLC39A6, WAPL, TRMT5, CEP152, ZFYVE9, RPL6, SMARCA5, NIPA1, CARNMT1, DNAJC2, MTHFD2, ARHGAP11A, SRPK1
